Organism: Rattus norvegicus
Source: miEAA, miRWalk GO mature

microRNAs (2):
rno-miR-214-3p rno-miR-26a-5p

microRNA set: GO0021954 central nervous system neuron development
